COPI vesicle coat
Rattus norvegicus, Gene Ontology annotations

One of two multimeric complexes that forms a membrane vesicle coat. The mammalian COPI subunits are called alpha-, beta-, beta'-, gamma-, delta-, epsilon- and zeta-COP. Vesicles with COPI coats are found associated with Golgi membranes at steady state.

Identifier: GO:0030126
Synonyms: coatomer
Parent terms: is a vesicle coat; part of Golgi apparatus; part of COPI-coated vesicle membrane
Aspect: cellular component
Evidence codes: IBA biological aspect of ancestor; IDA direct assay; IEA electronic annotation; ISO sequence orthology

Genes annotated directly (8):
- Arcn1 (archain 1 coat protein complex I subunit delta): part of, IEA; IBA
- Copb1 (coat protein complex I subunit beta 1): part of, IDA PMID:1840503; IEA; IBA
- Copb2 (coat protein complex I subunit beta 2): part of, IBA; ISO
- Cope (coat protein complex I subunit epsilon): part of, IBA; IEA
- Copg1 (coat protein complex I subunit gamma 1): part of, IEA; IBA
- Copg2 (coat protein complex I subunit gamma 2): part of, IEA; IBA; ISO
- Dipk2a (divergent protein kinase domain 2A): part of, ISO
- Tmed3 (transmembrane p24 trafficking protein 3): part of, IDA PMID:15718469; IBA

Genes annotated directly: part of, IEA; ISO (4):
- Copa (coat protein complex I subunit alpha)
- Copz1 (coat protein complex I subunit zeta 1)
- Copz2 (coat protein complex I subunit zeta 2)
- Scyl1 (SCY1 like pseudokinase 1)
